Relations of Homo sapiens PPM1A in MSigDB transcription factor motif sets, through Pathway Commons

PPM1A has its expression controlled by ATF2; ATF3; CEBPB; CEBPD; CREB1; E4F1; JUN; LMO2; MAX; MAZ; MEF2A; MYC; MYOD1; NFE2L1; NR3C1; NRF1; PAX8; REPIN1; SP1; UBP1; ZBTB14.